Structure: oviposition descending neuron oviDN
Species: Drosophila melanogaster
Database: Alliance of Genome Resources curated wild-type expression
Description: Female-specific adult descending neuron that stimulates oviposition (Wang et al., 2020). One branch arborizes in the superior medial protocerebrum (Wang et al., 2020; Sturner et al., 2025). Another branch projects ventrally, remaining close to the midline, which it crosses above the esophagus (Wang et al., 2020; Sturner et al., 2025). It projects through the contralateral side of the cervical connective and the median dorsal abdominal tract, and arborizes in the abdominal ganglion (Wang et al., 2020; Sturner et al., 2025). There are approximately 8 of these cells per hemisphere and they belong to the SMPpv1 lineage (Dorkenwald et al., 2024; Schlegel et al., 2024; Sturner et al., 2025). They are cholinergic (Wang et al., 2020).
Identifier: FBbt:00049919
Synonyms: oviDN
Parent terms: is a adult descending neuron; is a female-specific neuron; is a adult SMPpv1 lineage neuron; is a adult cholinergic neuron

Genes expressed here (1):
- fru (fruitless): (adult stage, in situ reporter) PMID:32103180
